Polyglucosan body myopathy type 2 ORPHA:456369
Homo sapiens, Enrichr library Orphanet Augmented 2021

Set type: genes associated with a disease
Resource: http://www.orphadata.org/

Genes (101):
- UQCRFS1 (ubiquinol-cytochrome c reductase, Rieske iron-sulfur polypeptide 1)
- TMEM11 (transmembrane protein 11)
- ATRAID (all-trans retinoic acid induced differentiation factor)
- KGD4 (alpha-ketoglutarate dehydrogenase subunit 4)
- PPP1R7 (protein phosphatase 1 regulatory subunit 7)
- UBE2F (ubiquitin conjugating enzyme E2 F (putative))
- YIPF1 (Yip1 domain family member 1)
- SELENOT (selenoprotein T)
- AGTRAP (angiotensin II receptor associated protein)
- MAD2L1BP (MAD2L1 binding protein)
- TAF12 (TATA-box binding protein associated factor 12)
- CAPZB (capping actin protein of muscle Z-line subunit beta)
- MRPL33 (mitochondrial ribosomal protein L33)
- LSM1 (LSM1 homolog, mRNA degradation associated)
- SPG21 (SPG21 abhydrolase domain containing, maspardin)
- SDHB (succinate dehydrogenase complex iron sulfur subunit B)
- ATP6V1E1 (ATPase H+ transporting V1 subunit E1)
- COX14 (cytochrome c oxidase assembly factor COX14)
- UBE2D1 (ubiquitin conjugating enzyme E2 D1)
- BRK1 (BRICK1 subunit of SCAR/WAVE actin nucleating complex)
- NDUFC1 (NADH:ubiquinone oxidoreductase subunit C1)
- TMEM70 (transmembrane protein 70)
- PPP2R3C (protein phosphatase 2 regulatory subunit B''gamma)
- NDUFB6 (NADH:ubiquinone oxidoreductase subunit B6)
- SDF2 (stromal cell derived factor 2)
- UBE2A (ubiquitin conjugating enzyme E2 A)
- BABAM2 (BRISC and BRCA1 A complex member 2)
- POLE4 (DNA polymerase epsilon 4, accessory subunit)
- UBE2B (ubiquitin conjugating enzyme E2 B)
- RPP25L (ribonuclease P/MRP subunit p25 like)
- SNX17 (sorting nexin 17)
- DNTTIP1 (deoxynucleotidyltransferase terminal interacting protein 1)
- HIGD2A (HIG1 hypoxia inducible domain family member 2A)
- GNG10 (G protein subunit gamma 10)
- SLC66A3 (solute carrier family 66 member 3)
- PLGRKT (plasminogen receptor with a C-terminal lysine)
- ARPC2 (actin related protein 2/3 complex subunit 2)
- GYG1 (glycogenin 1)
- CDC26 (cell division cycle 26)
- LYSET (lysosomal enzyme trafficking factor)
- ANXA7 (annexin A7)
- ARL6IP5 (ARF like GTPase 6 interacting protein 5)
- PSMG2 (proteasome assembly chaperone 2)
- SDHD (succinate dehydrogenase complex subunit D)
- TMEM60 (transmembrane protein 60)
- GSTO1 (glutathione S-transferase omega 1)
- CUTC (cutC copper transporter)
- HADHB (hydroxyacyl-CoA dehydrogenase trifunctional multienzyme complex subunit beta)
- NDUFAF1 (NADH:ubiquinone oxidoreductase complex assembly factor 1)
- COMMD7 (COMM domain containing 7)
- PARL (presenilin associated rhomboid like)
- SUPT4H1 (SPT4 homolog, DSIF elongation factor subunit)
- LAMTOR2 (late endosomal/lysosomal adaptor, MAPK and MTOR activator 2)
- PPP6C (protein phosphatase 6 catalytic subunit)
- EMC7 (ER membrane protein complex subunit 7)
- PSMB3 (proteasome 20S subunit beta 3)
- SNX3 (sorting nexin 3)
- NDUFA12 (NADH:ubiquinone oxidoreductase subunit A12)
- ARPC3 (actin related protein 2/3 complex subunit 3)
- RNASEK (ribonuclease K)
- LAMTOR5 (late endosomal/lysosomal adaptor, MAPK and MTOR activator 5)
- RNF181 (ring finger protein 181)
- GHITM (growth hormone inducible transmembrane protein)
- DPH3 (diphthamide biosynthesis 3)
- DAD1 (defender against cell death 1)
- RNF7 (ring finger protein 7)
- OST4 (oligosaccharyltransferase complex subunit 4, non-catalytic)
- TSG101 (tumor susceptibility 101)
- SNAPIN (SNAP associated protein)
- NRBF2 (nuclear receptor binding factor 2)
- MSRB1 (methionine sulfoxide reductase B1)
- SLC25A20 (solute carrier family 25 member 20)
- TMEM9B (TMEM9 domain family member B)
- UBL7 (ubiquitin like 7)
- MYL12A (myosin light chain 12A)
- NOP10 (NOP10 ribonucleoprotein)
- LSM10 (LSM10, U7 small nuclear RNA associated)
- PCMT1 (protein-L-isoaspartate (D-aspartate) O-methyltransferase)
- COMMD8 (COMM domain containing 8)
- RTF2 (replication termination factor 2)
- MMADHC (metabolism of cobalamin associated D)
- GNG5 (G protein subunit gamma 5)
- SDHAF2 (succinate dehydrogenase complex assembly factor 2)
- RAB5IF (RAB5 interacting factor)
- C14orf119 (chromosome 14 open reading frame 119)
- TMEM50A (transmembrane protein 50A)
- ATP6V0E1 (ATPase H+ transporting V0 subunit e1)
- ATP6V0D1 (ATPase H+ transporting V0 subunit d1)
- OSER1 (oxidative stress responsive serine rich 1)
- RBM18 (RNA binding motif protein 18)
- SMIM26 (small integral membrane protein 26)
- NDUFB3 (NADH:ubiquinone oxidoreductase subunit B3)
- HCCS (holocytochrome c synthase)
- TMEM126A (transmembrane protein 126A)
- ANAPC13 (anaphase promoting complex subunit 13)
- POMP (proteasome maturation protein)
- LAMTOR1 (late endosomal/lysosomal adaptor, MAPK and MTOR activator 1)
- COPS4 (COP9 signalosome subunit 4)
- RAMAC (RNA guanine-7 methyltransferase activating subunit)
- SLC61A1 (solute carrier family 61 member 1)
- PSMA1 (proteasome 20S subunit alpha 1)
